# DNA replication preinitiation complex assembly

Organism: Xenopus tropicalis
Source: Gene Ontology annotations
Aspect: biological process
Evidence codes: IEA electronic annotation

The aggregation, arrangement and bonding together of a set of components to form the DNA replication preinitiation complex, a protein-DNA complex that is assembled at DNA replication origins as part of initiation of DNA replication. The complex consists of proteins that initiate the DNA binding, melt the helix and enable helicase activity.

Genes annotated directly (1):
- cdt1 (chromatin licensing and DNA replication factor 1): acts upstream of or within, IEA

Further genes annotated to more specific terms (1):
cdc45

Identifier: GO:0071163
Synonyms: DNA replication preinitiation complex formation; pre-IC complex assembly
Parent terms: is a cell cycle process; is a protein-DNA complex assembly; part of nuclear DNA replication
Child terms with annotated genes: mitotic DNA replication preinitiation complex assembly (1)
